Glutamatergic neuron, Brain
Homo sapiens, CellMarker 2.0

Cell Ontology: CL:0000679
Papers: Cajal-Retzius cells and subplate neurons differentially express vesicular glutamate transporters 1 and 2 during development of mouse cortex. The European journal of neuroscience 2007 (PMID 17651422) | Human brain region-specific variably methylated regions are enriched for heritability of distinct neuropsychiatric traits. Genome biology 2021 (PMID 33888138) | Chromatin and gene-regulatory dynamics of the developing human cerebral cortex at single-cell resolution. Cell 2021 (PMID 34390642) | Child abuse associates with increased recruitment of perineuronal nets in the ventromedial prefrontal cortex: a possible implication of oligodendrocyte progenitor cells. Molecular psychiatry 2021 (PMID 34799691)
Tissue: Brain
Condition: normal

Marker genes (5):
- BCL11B (BCL11 transcription factor B): experiment (PMID 34390642)
- SATB2 (SATB homeobox 2): experiment (PMID 34390642)
- SLC17A6 (solute carrier family 17 member 6): reported as VGLUT2; experiment (PMID 17651422)
- SLC17A7 (solute carrier family 17 member 7): reported as VGLUT1; experiment (PMID 17651422, 34390642, 34799691)
- VMRS: review (PMID 33888138)
